lumbar dorsal root ganglion TRPV1 neuron, peripheral nervous system
Homo sapiens, Human Reference Atlas ASCT+B tables

Located in: Lumbar dorsal root ganglion
Organ: peripheral nervous system
References: Chang (2018) http://dx.doi.org/10.1007/s12264-017-0132-3; Http://dx.doi.org/10.1007/s12264-017-0132-3; Rostock (2018) https://doi.org/10.1016/j.neuroscience.2017.11.047; https://doi.org/10.1016/j.neuroscience.2017.11.047; Li (2018) https://doi.org/10.1523/JNEUROSCI.0899-17.2017

Protein markers (1):
- TRPV1 (transient receptor potential cation channel subfamily V member 1)
